Organism: Rattus norvegicus
Source: Gene Ontology annotations
Aspect: molecular function
Evidence codes: IBA biological aspect of ancestor; IDA direct assay; IEA electronic annotation; ISO sequence orthology; ISS sequence or structural similarity

Genes annotated directly (12):
- Akr1b1 (aldo-keto reductase family 1 member B1): enables, ISS; ISO
- Akr1b10 (aldo-keto reductase family 1 member B10): enables, ISO
- Akr1b15 (aldo-keto reductase family 1 member B15): enables, ISO
- Akr1c3 (aldo-keto reductase family 1, member C3): enables, ISO
- Aldh1a1: enables, IDA PMID:17167544; IDA PMID:7832787; IEA
- Aldh1a2: enables, IDA PMID:12547725; IEA; ISO
- Aldh1a3: enables, IEA; ISS; ISO
- Aldh1b1: enables, IEA; ISO
- Aldh2: enables, IEA; ISO
- Aldh8a1: enables, IBA; IEA; ISO
- Dhrs4: enables, IEA; ISO
- Hsd17b13: enables, IEA

GO term: retinal dehydrogenase (NAD+) activity
Catalysis of the reaction: retinal + NAD+ + H2O = retinoate + NADH. Acts on both 11-trans and 13-cis forms of retinal.
Identifier: GO:0001758
Parent terms: is a aldehyde dehydrogenase (NAD+) activity
